Gene list: crx
Organism: Homo sapiens
Source: Harmonizome dataset GeneRIF Biological Term Annotations
Set type: biological term
Association: gene-biological term associations from literature-supported statements describing functions of genes
Measurement: association by literature curation
cone-rod homeobox. The protein encoded by this gene is a photoreceptor-specific transcription factor which plays a role in the differentiation of photoreceptor cells. This homeodomain protein is necessary for the maintenance of normal cone and rod function. Mutations in this gene are associated with photoreceptor degeneration, Leber congenital amaurosis type III and the autosomal dominant cone-rod dystrophy 2. Several alternatively spliced transcript variants of this gene have been described, but the full-length nature of some variants has not been determined. [provided by RefSeq, Jul 2008] (NCBI Entrez Gene Database, 1406)

Genes (13):
- SAMD11 (sterile alpha motif domain containing 11)
- FIZ1 (FLT3 interacting zinc finger 1)
- PDE6A (phosphodiesterase 6A)
- RAX (retina and anterior neural fold homeobox)
- NEUROD1 (neuronal differentiation 1)
- OTX1 (orthodenticle homeobox 1)
- OTX2 (orthodenticle homeobox 2)
- NXNL1 (nucleoredoxin like 1)
- NXNL2 (nucleoredoxin like 2)
- NRL (neural retina leucine zipper)
- NR2E3 (nuclear receptor subfamily 2 group E member 3)
- BEST1 (bestrophin 1)
- CRX (cone-rod homeobox)
